# Pigment-dispersion syndrome

Organism: Homo sapiens
Source: Enrichr library Rare Diseases GeneRIF ARCHS4 Predictions
Set type: genes associated with a disease
Resource: https://www.ncbi.nlm.nih.gov/gene/about-generif

Genes (200):
GNS, MGAT1, FRMD6, ENG, RRBP1, ICAM1, TNIP1, TICAM1, IGFBP7, GRN, MYL9, PDCD1LG2, FN1, MSC, ADAMTS2, CD151, IGFBP4, ANO6, LASP1, CEBPB, PARVA, MYO1C, SNX9, COL16A1, CAVIN1,
FBN1, SORBS3, SIRPA, PLXNB2, C1R, MYOF, COL6A2, TMBIM1, LOXL1, HEXB, EHD4, TGFBR2, NBL1, SOCS3, COPZ2, EMILIN1, CAPN2, GRINA, LRP1, GNG12, ISY1-RAB43, CRTAP, INF2, PALM2AKAP2, LOX,
WDR1, MMP14, ARHGAP31, PLOD1, TUBB6, NUCB1, SQOR, PFKFB3, PLXND1, ACTN1, CAPNS1, LAMB2, LATS2, NECTIN2, ADAM9, IL13RA1, CLIC4, MICAL2, SBNO2, CTSZ, LGALS1, LAMA4, TRIP10, MYH9, SLC39A7,
TRAM2, CYFIP1, LAMB1, SNX33, SHC1, TMEM127, TNS3, ITGB1, SELENON, FNDC3B, SDF4, LTBP2, MRC2, TFE3, EXT1, METRNL, MAPKAPK2, SURF4, ADGRA2, LMNA, OSMR, COL5A1, RCN3, KIRREL1, ANXA5,
SRC, TGFBI, PXDC1, SLC12A4, CHPF2, NIBAN2, ZC3H12A, RRAS, IER3, GAA, TLN1, COL6A1, SPARC, DSE, EMP1, MMP19, ARHGEF11, EPAS1, THBS1, COL12A1, SERPINH1, TIMP2, ZDHHC5, RAB11FIP5, H6PD,
SH3PXD2A, PVR, TMEM63B, NOTCH2, BCL3, SPSB1, SLC39A13, DRAM1, COL4A2, CCDC80, CD248, MVP, FSTL1, HTRA1, NTN4, LAMP1, CD81, DAB2, CKAP4, EHD2, TSPAN4, NID1, CTSB, MXRA8, TPM4,
PLEKHM2, SEC61A1, HDLBP, DDR2, GAS6, ZYX, SPHK1, NAGLU, JCAD, ATP13A3, PTX3, NDST1, COL6A3, BMP1, TAGLN, VASN, PXDN, RAB5C, CDC42BPB, ITGB5, EHD1, LAMC1, PDGFRB, PPARD, NFE2L1,
TOM1, RHOC, HEG1, TAOK2, PCOLCE, SYDE1, EFEMP2, SQSTM1, COL5A2, CNOT12, COL1A1, CRIM1, TBC1D2B, EVC, CDC50A, LOXL2, FLNA, CHMP4B, PSAP, PLAUR, ECE1, FKBP10, LRP10, FAM20C, FOSL2
